abnormality of the prostate
Homo sapiens, Harmonizome dataset HPO Gene-Disease Associations

An abnormality of the prostate. (Human Phenotype Ontology, HP_0008775)

Link: http://compbio.charite.de/hpoweb/showterm?id=HP:0008775
Set type: phenotype
Association: gene-phenotype associations by mapping disease genes to disease phenotypes
Measurement: association by data aggregation

Genes (15):
- AR (androgen receptor)
- BRCA2 (BRCA2 DNA repair associated)
- BTK (Bruton tyrosine kinase)
- CTLA4 (cytotoxic T-lymphocyte associated protein 4)
- HGD (homogentisate 1,2-dioxygenase)
- HLA-DPB1 (major histocompatibility complex, class II, DP beta 1)
- IGHV4-34 (immunoglobulin heavy variable 4-34)
- KLF6 (KLF transcription factor 6)
- MAD1L1 (mitotic arrest deficient 1 like 1)
- MSR1 (macrophage scavenger receptor 1)
- PHF6 (PHD finger protein 6)
- PRTN3 (proteinase 3)
- PTPN22 (protein tyrosine phosphatase non-receptor type 22)
- RNASEL (ribonuclease L)
- TP53 (tumor protein p53)
